Organism: Xenopus laevis
Source: Gene Ontology annotations
Aspect: biological process
Evidence codes: IEA electronic annotation; ISS sequence or structural similarity

Genes annotated directly (3):
- loxl2.L (lysyl oxidase like 2 L homeolog): acts upstream of or within, ISS
- thap1.L (THAP domain containing, apoptosis associated protein 1 L homeolog): acts upstream of or within, IEA
- thap1.S (THAP domain containing, apoptosis associated protein 1 S homeolog): acts upstream of or within, IEA

GO term: endothelial cell proliferation
The multiplication or reproduction of endothelial cells, resulting in the expansion of a cell population. Endothelial cells are thin flattened cells which line the inside surfaces of body cavities, blood vessels, and lymph vessels, making up the endothelium.
Identifier: GO:0001935
Parent terms: is a epithelial cell proliferation
